STK3 (serine/threonine kinase 3)
Homo sapiens, KEA3, HIPPIE library

Content: binding partners from HIPPIE

Interacting proteins (156):
SLMAP, PSMD11, RPS10, GMCL1, PCBP2, HIVEP1, SRP14, MOB1B, CLU, SULT2A1, HSP90AB1, ZIM2, TAFAZZIN, CNKSR1, STK3, PSMA5, RASSF2, GABARAPL1, DCD, PPP2R1B, FAM9B, MCCC1, SAV1, CDK1, H1-2,
FGFR1OP2, PSMB2, MBP, CACYBP, CDC37, PRKAR1A, RASSF1, RPS14, CAD, CPNE1, CASP3, GBP2, AURKB, CSNK1E, TAF13, EEF2, RUNDC3B, BTRC, DLG5, ERLIN2, CDK4, ADCYAP1, MPP1, ZNF420, ZDHHC17,
RAF1, RASSF6, MAP1LC3B, ZNF133, MAP1B, PLK1, EGLN3, RPL31, AURKA, CEP128, LRRK2, YWHAB, GREM2, NSUN5, RPL23A, THAP12, MOB1A, RASSF4, FAU, RASSF5, RPS2, ACACA, HSPE1, RASSF3, PTPN14,
PRDX1, HSCB, HSP90AA1, MOB4, ZC3H7A, TSPYL1, HSPA8, RIPK4, CTTNBP2NL, PEX19, MAP1LC3A, RPS16, GFAP, RPS23, NHERF1, NRDC, KIF2B, GAD1, MAP1S, STRN, SPTBN4, TCP1, AAVS1, IRS4, WWTR1,
KHSRP, IFI16, STRN4, RPS3, APOD, MTMR7, S100A7, TUBB4B, AKT1, SLC25A5, MRPL40, CEP43, VAPA, HSPA9, NEFH, KIF2C, LATS1, RPS5, DST, RPS24, ORM2, RPS4X, S100A9, STK4, PRSS3,
NEB, TRAF1, TFPT, DDAH2, S100A8, CENPO, XPO1, QARS1, KRT90P, KIF3B, FBXW11, ATG4B, STRN3, RAE1, SKP2, ZNF695, PHAX, MAP1LC3C, ATAD3A, CCT2, HSPA5, CCT5, GABARAP, CDK3, LATS2,
FREM1, SYNE1, RPL23, SQSTM1, VAPB, GABARAPL2
